# ASIR

Organism: Caenorhabditis elegans
Source: WormBase anatomy annotations

one member of Amphid neurons, single ciliated endings, probably chemo-sensory; project into ring via commissure from ventral ganglion, make diverse synaptic connections in ring neuropil

Genes expressed here (153):
- arrd-4: WBPaper00060815; WBPaper00024994 | enriched, WBPaper00061340
- asna-1: WBPaper00029101
- bra-1: WBPaper00004784
- cam-1: WBPaper00003851
- cank-26: WBPaper00024994
- ceh-13: WBPaper00041920
- ceh-57: WBPaper00060123 | enriched, WBPaper00061340
- che-3: WBPaper00004136 | enriched, WBPaper00061340
- ckr-1: WBPaper00062141
- clc-6: WBPaper00024994
- clhm-1: WBPaper00043972
- cng-1: WBPaper00043992
- cng-2: WBPaper00043992 | enriched, WBPaper00061340
- cng-3: WBPaper00060815; WBPaper00024571; WBPaper00043992
- cnx-1: WBPaper00026928
- coq-8 (Atypical kinase coq-8, mitochondrial): WBPaper00027036
- daf-11: WBPaper00003992; WBPaper00059441
- daf-25: WBPaper00037836 | enriched, WBPaper00061340
- daf-28: WBPaper00005807; WBPaper00043885; WBPaper00045617
- daf-37: WBPaper00041157
- daf-38: WBPaper00041157
- daf-41: WBPaper00046600 | enriched, WBPaper00061340
- daf-7: WBPaper00002600; WBPaper00002586; WBPaper00004727; 4 more | enriched, WBPaper00061340
- daf-8: WBPaper00035610; WBPaper00040812
- dcar-1: WBPaper00040441; WBPaper00045575
- ddn-1: WBPaper00053550
- dop-5: WBPaper00050525
- dop-6: WBPaper00050525; WBPaper00060815
- dyf-2: WBPaper00028470 | enriched, WBPaper00061340
- dyf-3: WBPaper00024960 | enriched, WBPaper00061340
- efn-2: WBPaper00044067
- egl-43: WBPaper00003422
- eri-6: WBPaper00032178
- eri-7: WBPaper00032178
- exc-7: WBPaper00058767
- flp-10: WBPaper00024197
- flp-2: uncertain, WBPaper00024197
- flp-21 (GLGPRPLRF-amide): WBPaper00024197; WBPaper00033058; WBPaper00050713
- flp-6: uncertain, WBPaper00060815
- flp-7: WBPaper00050694
- frpr-18: WBPaper00050063
- gcs-1: WBPaper00006024
- gcy-1: WBPaper00027174
- gcy-2: WBPaper00027174; WBPaper00060815
- gcy-27: WBPaper00027174; WBPaper00060815
- gcy-3: WBPaper00027174
- glp-1: WBPaper00041920
- gon-1: WBPaper00048391
- gpa-1: WBPaper00003465
- gpa-10: WBPaper00003465 | enriched, WBPaper00061340
- gpa-14: WBPaper00003465 | enriched, WBPaper00061340
- gpa-18: WBPaper00060815 | enriched, WBPaper00061340
- gpa-3: WBPaper00002707; WBPaper00060815
- gpa-4 (Guanine nucleotide-binding protein alpha-4 subunit): WBPaper00003465
- gpa-5: WBPaper00003465
- gpa-6: WBPaper00003465; WBPaper00060815
- gpc-1: WBPaper00005150; WBPaper00060815
- hlh-29: WBPaper00029063
- ida-1: WBPaper00004433
- ift-81: WBPaper00030726 | enriched, WBPaper00061340
- ins-1: WBPaper00004623; WBPaper00028460; WBPaper00028757; 1 more
- ins-26: WBPaper00035424; WBPaper00045617
- ins-3: WBPaper00035424; WBPaper00045617
- ins-35: WBPaper00061409
- ins-4 (putative insulin-like peptide beta-type 1): WBPaper00035424; WBPaper00042400; WBPaper00045617; 1 more | enriched, WBPaper00061340
- ins-5: WBPaper00045617
- ins-6: WBPaper00038179; WBPaper00042400; WBPaper00045617; 1 more | enriched, WBPaper00061340
- ins-7: WBPaper00041975
- ins-9: WBPaper00004623; WBPaper00050801
- inx-18: WBPaper00034741
- inx-19: WBPaper00029404; WBPaper00041675
- kal-1: WBPaper00004727; WBPaper00005236
- kin-29: WBPaper00005098; WBPaper00025090
- kqt-3: WBPaper00025059
- lgc-41: WBPaper00064696
- lin-41: WBPaper00061922
- lite-1: WBPaper00046411
- mapk-15: WBPaper00051560; WBPaper00053550 | enriched, WBPaper00061340
- mir-124 (ncRNA): WBPaper00035973
- mks-5: WBPaper00039789 | enriched, WBPaper00061340
- myrf-1: WBPaper00040293
- ncam-1: WBPaper00033047
- ncs-1: WBPaper00050713 | enriched, WBPaper00061340
- nhr-69 (Nuclear hormone receptor family member nhr-69): WBPaper00040812
- nlp-14: WBPaper00004975; WBPaper00042229
- nlp-18: WBPaper00004975; WBPaper00062494
- nlp-24: WBPaper00004975; WBPaper00046673
- nlp-58: WBPaper00061368
- nlp-7: WBPaper00004975; WBPaper00035424
- nphp-4 (uncharacterized protein): WBPaper00024994
- npr-15: WBPaper00040457
- npr-17: WBPaper00036369; WBPaper00049667
- npr-22: WBPaper00052980
- npr-5: WBPaper00033064
- octr-1: WBPaper00031303
- odr-4: WBPaper00003063; WBPaper00044965 | enriched, WBPaper00061340
- odr-8: WBPaper00044965
- osm-10: WBPaper00003360; WBPaper00003408; WBPaper00060815
- osm-3: WBPaper00002154 | enriched, WBPaper00061340
- osm-6: WBPaper00002980 | enriched, WBPaper00061340
- osm-9: WBPaper00002930
- pdf-1 (Pigment dispersing factor homolog pdf-1): WBPaper00035124
- peli-1: WBPaper00040183
- pnc-1: WBPaper00045161 | enriched, WBPaper00061340
- rgs-3: WBPaper00028963 | enriched, WBPaper00061340
- selt-1.1: WBPaper00051003
- ser-6: WBPaper00040457
- sgk-1: WBPaper00013413
- skn-1: WBPaper00006024; WBPaper00030735; WBPaper00037063; 1 more
- skr-12: WBPaper00053550
- sma-6: WBPaper00041590
- snf-5: WBPaper00042235
- sod-5: WBPaper00032404 | enriched, WBPaper00061340
- sprr-2: WBPaper00056242
- sra-17: WBPaper00053510 | enriched, WBPaper00061340
- sra-25: WBPaper00053510 | enriched, WBPaper00061340
- sra-6: WBPaper00002314; WBPaper00050713; WBPaper00060815
- srab-24: WBPaper00053510 | uncertain, WBPaper00035482
- srb-13: WBPaper00051449
- srb-16: WBPaper00051449
- srd-1: WBPaper00002314; WBPaper00004878; WBPaper00056274
- srd-16: WBPaper00024671
- srg-32: WBPaper00060815
- srg-36: WBPaper00040097; WBPaper00042256
- srg-37: WBPaper00040097
- srg-47: WBPaper00040097
- srj-24: WBPaper00053510; WBPaper00060815
- srx-43: WBPaper00050391
- str-2 (Serpentine receptor class r-10): WBPaper00003760; WBPaper00004878; WBPaper00028339
- str-3: WBPaper00004878
- tax-2: WBPaper00002584; WBPaper00060815 | enriched, WBPaper00061340
- tax-4: WBPaper00002585 | enriched, WBPaper00061340
- tax-6: WBPaper00005148
- tba-9: WBPaper00036195
- tbb-4: WBPaper00036195
- trak-1: WBPaper00031987
- trpa-1: WBPaper00029313
- ttbk-3 (non-specific serine/threonine protein kinase): WBPaper00049337
- ttbk-4: WBPaper00049337
- ttbk-5: WBPaper00049337
- ttx-3: WBPaper00004727 | enriched, WBPaper00061340
- ttx-7: WBPaper00028886
- tub-1: WBPaper00026699
- tyra-2: WBPaper00057066; WBPaper00026606
- ubh-1: WBPaper00060977 | enriched, WBPaper00061340
- ubh-2: WBPaper00060977
- ubh-3: WBPaper00060977
- unc-3: WBPaper00003083
- vab-1: WBPaper00044067
- wrk-1: WBPaper00028566; WBPaper00033047
- zig-2: WBPaper00004727
- zig-3: WBPaper00004727; WBPaper00005064
- zig-4: WBPaper00005064

Genes expressed here: WBPaper00004975 (5):
nlp-1, nlp-27, nlp-5, nlp-6, nlp-9

Genes expressed here: WBPaper00024994 | enriched, WBPaper00061340 (8):
C33A12.4 dyf-11 jbts-14 K07C11.10 maph-9 nphp-1 R102.2 Y55D5A.1

Genes expressed here: WBPaper00035424 (4):
- ins-32 (INSulin related)
- ins-22 (putative insulin-like peptide alpha-type 2)
- srg-41 (Serpentine receptor class gamma)
- nssp-62 (Neuropeptide-Like Protein)

Genes expressed here: WBPaper00053510 (78):
sra-13, sra-23, sra-28, sra-35, sra-36, srab-8, srb-17, srd-15, srd-5, srg-29, srg-31, srg-33, srg-39, srg-4, srg-58, srg-66, srg-9, srh-100, srh-142, srh-201, srh-211, srh-241, srh-62, srh-71, sri-36,
sri-39, srj-13, srj-20, srj-23, srj-25, srj-38, srj-4, srj-5, srm-1, srm-2, srm-5, srm-6, srn-1, srr-7, srr-8, srr-9, srsx-27, srsx-28, srsx-30, srsx-38, srsx-5, srt-20, srt-27, srt-36, srt-65,
srt-68, srt-8, sru-12, sru-17, sru-30, sru-48, sru-8, srv-1, srv-17, srx-10, srx-17, srx-22, srx-4, srxa-6, srxa-7, srz-1, srz-27, srz-54, str-102, str-114, str-123, str-231, str-236, str-247, str-250,
str-52, str-84, str-97

Genes expressed here: WBPaper00060123 (16):
- ceh-90 (Homeobox domain-containing protein)
- ceh-100 (Homeobox domain-containing protein)
- ceh-30 (Homeobox protein ceh-30)
- ceh-58 (Homeobox domain-containing protein)
- ceh-82 (Homeobox domain-containing protein)
- ceh-41 (Homeobox domain-containing protein)
- ceh-21 (Homeobox protein ceh-21)
- ceh-39 (Homeobox protein ceh-39)
- ceh-74 (Homeobox domain-containing protein)
- ceh-36 (Homeobox protein ceh-36)
- ceh-79 (Homeobox domain-containing protein)
- ceh-44 (Homeobox protein cut-like ceh-44)
- ceh-88 (Homeobox domain-containing protein)
- ceh-48 (One cut domain family member)
- ceh-38 (Homeobox protein ceh-38;One cut domain family member)
- ceh-89 (Homeodomain-only protein)

Genes expressed here: enriched, WBPaper00061340 (260):
Y53G8AM.4, F13A2.1, prdx-2, T24E12.13, C35E7.2, K02B12.2, dct-14, E04F6.10, neg-1, Y66D12A.30, uev-2, M04D8.7, irld-34, F47G4.5, W09H1.1, Y69H2.17, ptp-8, C44B11.1, mksr-2, dyf-19, sptf-1, dylt-2, nimk-1, fbxb-114, ncs-6,
W02D9.9, nhr-44, F55A4.3, sri-48, C56E6.4, spat-2, T13C2.7, R10F2.4, F28B12.1, Y43F8C.11, F13A2.4, lgc-20, nhr-51, ift-74, amt-2, F13A2.10, wdr-60, K02E10.7, T05G5.5, twk-14, W06G6.2, arl-3, sbt-1, F20G2.6, fbxb-115,
K08C7.4, tba-5, ccep-290, ZK856.14, dyf-18, C03C10.5, fbxa-81, nhr-52, arrd-6, aqp-12, srh-98, F29A7.4, mks-1, K04F10.2, T28D9.1, srd-35, rab-28, ife-1, E03G2.1, famh-161, K11C4.2, Y56A3A.30, C35E7.11, cert-1, F38B2.2,
C54G6.2, irld-15, nekl-1, che-13, C27A2.8, aexr-3, mks-2, M02D8.7, bbs-2, sul-2, bbs-9, W10G6.6, dyf-1, C14E2.7, H41C03.3, npr-18, gst-40, F14D7.8, osm-1, C35D10.12, mks-3, cwp-2, Y106G6H.13, cwp-3, T24E12.2,
R01H2.8, Y47G6A.32, C36C9.5, fbxc-15, cdkl-1, ifta-1, anoh-1, znf-474, rars-2, xbx-4, tmem-231, M151.7, nhr-277, K09C4.10, uba-1, hsp-90, R10H10.4, sipa-1, nhr-258, ceph-41, mks-6, F22F1.3, rom-2, xbx-1, bbs-1,
dmd-6, K06A4.2, F49D11.2, F56D2.8, C16C10.9, ifta-2, Y102A11A.9, T10B5.4, snt-4, R05D7.3, F32D1.8, nhr-45, B0222.1, bbs-5, F44G4.7, tat-6, tmem-107, tctn-1, pqn-18, Y48A6B.14, K11H12.7, C46C11.3, Y48G8AR.2, klp-13, F09E5.12,
rdl-1, T25B6.3, hot-4, C03H5.7, C30H6.12, H03A11.2, nssp-63, F59B10.2, K12H6.12, C06E2.1, F13E9.11, nhr-281, T24E12.11, T02G5.3, mls-2, F53G12.4, C23G10.10, Y53G8AL.1, par-5, C01H6.3, Y38H6C.24, bbs-4, C05B5.16, C48B4.3, nhr-124,
cfap-20, ensa-1, F41H10.2, R07E5.17, F10E9.1, F49E12.8, bbs-8, C14E2.1, ift-139, C46H3.1, pde-1, T24E12.6, T06G6.3, ceh-23, sri-47, zchc-1A, F33E2.10, F55D12.1, dyf-13, fbxc-53, ZC132.11, cka-2, tmem-218, C18D11.7, hsp-16.2,
ZK813.5, ift-20, tkr-3, W07G1.1, nstp-6, hsp-16.41, che-12, H10D18.1, nhr-283, C43H6.6, F13A2.2, nssp-51, arl-13, F35C11.4, E02A10.3, F32D1.7, F38B7.10, mksr-1, T24E12.10, tppp-1, fbxc-17, ZC132.3, Y50C1A.2, T13G4.7, C05C9.2,
C26G2.2, shk-1, srr-4, lntl-1, ZC13.2, nssp-85, osm-12, ptb-1, phf-33, C56G2.4, Y22D7AL.16, odr-1, F01E11.3, nhr-213, gad-2, T05C12.8, F55E10.5, xbx-3, gpa-2, R02F11.2, nlp-68, F48A9.2, F02D8.9, scd-2, tmem-17,
pde-5, Y17D7B.10, F58B4.6, lact-4, osm-5, che-11, M03C11.1, affl-1, F46H5.5, M163.5

Genes expressed here: uncertain, WBPaper00053510 (8):
sri-18 srz-16 srh-240 srj-53 str-90 srr-3 srt-38 srab-7

Further genes annotated to more specific terms (4):
arr-1, hda-4, pam-1, pkc-2

Identifier: WBbt:0003887
Parent terms: is a lateral ganglion right neuron; is a ASI; is a head neuron; is a embryonic cell; part of amphid right sensillum
Child terms with annotated genes: amphid process (5)
